# INTELLECTUAL DEVELOPMENTAL DISORDER WITH IMPAIRED LANGUAGE AND DYSMORPHIC FACIES

Organism: Rattus norvegicus
Source: Rat Genome Database disease ontology annotations
Evidence codes: ISO sequence orthology

An autosomal dominant disorder characterized by global developmental delay apparent from infancy, impaired language development, and dysmorphic facial features, including hypertelorism, epicanthal folds, and abnormal palpebral fissures.

Genes annotated directly (1):
- Ddx6 (DEAD-box helicase 6): ISO from OMIM; ISO from ClinVar PMID:25741868

Identifier: DOID:9001091
Synonyms: DDX6-related condition; IDDILF
Parent terms: is a intellectual disability; is a syndrome; is a Facies
